microscopic
Homo sapiens, Harmonizome dataset GeneRIF Biological Term Annotations

Set type: biological term
Association: gene-biological term associations from literature-supported statements describing functions of genes
Measurement: association by literature curation

Genes (52):
ANXA5 APOE APP BIRC5 CA3 CCL19 CCL21 CD34 CFHR5 CLEC7A COL4A3 COL4A4 COL6A1 COL8A2 CTNNB1 CX3CL1 CYP2C18 CYP2C19 F10 FASN FCGR3B GNAS HLA-DRB1 HOXB13 ICAM1
IL2RA IL6 KRT15 LILRA2 MKI67 MLH1 MMP7 MPO MUC1 MUC5B PTEN PTGES RPA1 SELE SLC16A7 SLC5A8 SRD5A2 TCN1 TF TFRC TLR4 TP63 TRA TUBA1B VARS1
VEGFA VWF
